# Cervix Intraepithelial Neoplasia Grade 3 Ajcc V7

Organism: Homo sapiens
Source: Harmonizome dataset DisGeNET Gene-Disease Associations
Set type: disease
Association: gene-disease associations curated from genetic association studies
Measurement: genetic association by data aggregation from genome-wide association and other genetic association studies

Genes (22):
BCL2, CDKN2A, CST6, CTSL, CYP2B6, FLT4, HLA-A, HLA-DQA1, KLF4, MMP1, MMP2, NSD2, PDXP, POU5F1, PYCARD, SLC2A1, ST6GALNAC5, ST8SIA4, STS, SULT1A1, VEGFC, VEGFD

Link: https://www.disgenet.org/browser/0/1/0/C2987516
